Set: apical dendrite
Species: Homo sapiens
Database: Harmonizome dataset COMPARTMENTS Text-mining Protein Localization Evidence Scores
Description: A dendrite that emerges near the apical pole of a neuron. In bipolar neurons, apical dendrites are located on the opposite side of the soma from the axon. (Gene Ontology, GO_0097440)
Set type: cellular component
Association: protein-cellular component associations from automated text-mining of biomedical literature
Measurement: association by text-mining

Genes (142):
PVALB, HCN1, MAP2, GRIK1, RICTOR, RELN, BDNF, MARCHF7, NRSN1, RTN4RL2, CALB1, NFKBIZ, SEMA3A, GAD2, CA4, GRIA1, TAOK2, DCX, PLXNA3, ABI3BP, GRIA2, CTBS, GRM1, SERF1A, SERF1B,
CA1, GRIA4, CALB2, FRMD3, GRIN1, RTN4RL1, GABBR1, ELL, SYP, NRGN, CHAT, COX5A, GRM5, ACD, CHRNA5, GRIN2A, PPP1R9B, CA13, GAD1, PLAAT5, SEMA3F, CPN1, NRP2, GMFB, PEX5L,
GRIN2B, CHL1, SDF4, DPYSL4, PRKCG, ADORA1, PLXNA4, SST, SLC7A4, KCNB2, PRSS12, EMX2, SOD1, CAMK2G, NEFL, GPHN, RAB8B, EMX1, SYN1, PLXNA2, AKAP5, RYR3, CHRNA4, TPBG, POMT1,
RGS12, CNR1, TMEM245, CX3CR1, KCNQ5, SLC1A7, MAPT, KARS1, CCR8, ARHGEF6, KCNC1, KCNC4, CNTN6, RTN4R, CNTNAP2, GJD2, KCNMA1, PTN, SLC1A2, MYO1D, YWHAQ, KCNA2, SEMA6C, CDK5, DYNLRB1,
ACHE, RGS14, DPYSL3, PTOV1, TGS1, NTF4, DDN, CA3, NRP1, STK25, FMR1, CRMP1, NPAS4, CRH, TH, SYNPR, NPY, IGBP1, PRKG1, GRIK4, TARP, HMOX2, DBH, CTNND2, SLC30A3,
DSE, APLP1, SYT3, RBFOX3, MRTFA, MAP1A, SHANK1, OMG, ITPR3, CTNNBIP1, APLP2, GRIA3, SSTR1, SORL1, MECP2, FKTN, RBM10
